Organism: Homo sapiens
Source: MSigDB 2026.2.Hs, GO biological process

Members (70):
- APLN (apelin)
- CEP57 (centrosomal protein 57)
- CHRD (chordin)
- CHURC1 (churchill domain containing 1)
- CREB3L1 (cAMP responsive element binding protein 3 like 1)
- DSTYK (dual serine/threonine and tyrosine protein kinase)
- FGF1 (fibroblast growth factor 1)
- FGF10 (fibroblast growth factor 10)
- FGF16 (fibroblast growth factor 16)
- FGF17 (fibroblast growth factor 17)
- FGF18 (fibroblast growth factor 18)
- FGF19 (fibroblast growth factor 19)
- FGF2 (fibroblast growth factor 2)
- FGF20 (fibroblast growth factor 20)
- FGF21 (fibroblast growth factor 21)
- FGF22 (fibroblast growth factor 22)
- FGF23 (fibroblast growth factor 23)
- FGF3 (fibroblast growth factor 3)
- FGF4 (fibroblast growth factor 4)
- FGF5 (fibroblast growth factor 5)
- FGF6 (fibroblast growth factor 6)
- FGF7 (fibroblast growth factor 7)
- FGF8 (fibroblast growth factor 8)
- FGF9 (fibroblast growth factor 9)
- FGFBP3 (fibroblast growth factor binding protein 3)
- FGFR1 (fibroblast growth factor receptor 1)
- FGFR2 (fibroblast growth factor receptor 2)
- FGFR3 (fibroblast growth factor receptor 3)
- FGFR4 (fibroblast growth factor receptor 4)
- FGFRL1 (fibroblast growth factor receptor like 1)
- FIBP (FGF1 intracellular binding protein)
- FLRT1 (fibronectin leucine rich transmembrane protein 1)
- FLRT2 (fibronectin leucine rich transmembrane protein 2)
- FLRT3 (fibronectin leucine rich transmembrane protein 3)
- FRS2 (fibroblast growth factor receptor substrate 2)
- FRS3 (fibroblast growth factor receptor substrate 3)
- GALNT3 (polypeptide N-acetylgalactosaminyltransferase 3)
- GPC1 (glypican 1)
- IQGAP1 (IQ motif containing GTPase activating protein 1)
- ITGB1 (integrin subunit beta 1)
- KIF16B (kinesin family member 16B)
- KL (klotho)
- LRIT3 (leucine rich repeat, Ig-like and transmembrane domains 3)
- MIR1-1 (microRNA 1-1)
- MIR146A (microRNA 146a)
- MIR149 (microRNA 149)
- MIR16-1 (microRNA 16-1)
- MIR424 (microRNA 424)
- MIR503 (microRNA 503)
- MIR573 (microRNA 573)
- NOG (noggin)
- NPTN (neuroplastin)
- NRXN1 (neurexin 1)
- OTX2 (orthodenticle homeobox 2)
- PRKD2 (protein kinase D2)
- PTPN11 (protein tyrosine phosphatase non-receptor type 11)
- RAB14 (RAB14, member RAS oncogene family)
- SHCBP1 (SHC binding and spindle associated 1)
- SHISA2 (shisa family member 2)
- SHOC2 (SHOC2 leucine rich repeat scaffold protein)
- SMOC2 (SPARC related modular calcium binding 2)
- SPRY1 (sprouty RTK signaling antagonist 1)
- SPRY2 (sprouty RTK signaling antagonist 2)
- SPRY3 (sprouty RTK signaling antagonist 3)
- SPRY4 (sprouty RTK signaling antagonist 4)
- SULF1 (sulfatase 1)
- SULF2 (sulfatase 2)
- TBX2 (T-box transcription factor 2)
- THBS1 (thrombospondin 1)
- TRIM71 (tripartite motif containing 71)

Gene set: GOBP_FIBROBLAST_GROWTH_FACTOR_RECEPTOR_SIGNALING_PATHWAY
fibroblast growth factor receptor signaling pathway
Exact source: GO:0008543
